Disease: Nephrogenic rest
Species: Homo sapiens
Database: DisGeNET, all sources
UMLS: C1320468
Class: Anatomical Abnormality

Score 0.1 to 0.3 (2):
DIS3L2 BMPER

Score below 0.1, mostly text-mined (13):
- CTNNB1 (catenin beta 1)
- AMER1 (APC membrane recruitment protein 1)
- IGF2 (insulin like growth factor 2)
- WT1 (WT1 transcription factor)
- ACVR2B (activin A receptor type 2B)
- BCL2 (BCL2 apoptosis regulator)
- GPC3 (glypican 3)
- HGF (hepatocyte growth factor)
- PAX2 (paired box 2)
- GLIPR1 (GLI pathogenesis related 1)
- WT1-AS (WT1 antisense RNA)
- MIR192 (microRNA 192)
- MIR200C (microRNA 200c)
